regulation of 3'-UTR-mediated mRNA stabilization
Caenorhabditis elegans, Gene Ontology annotations

Any process that modulates the frequency, rate or extent of 3'-UTR-mediated mRNA stabilization.

Identifier: GO:1905868
Synonyms: regulation of 3'-untranslated region-mediated mRNA stabilization
Parent terms: is a regulation of mRNA stability
Regulates: regulates 3'-UTR-mediated mRNA stabilization
Child terms with annotated genes: negative regulation of 3'-UTR-mediated mRNA stabilization (1); positive regulation of 3'-UTR-mediated mRNA stabilization (1)
Aspect: biological process
Evidence codes: IGI genetic interaction

Genes annotated directly (4):
- dlk-1 (Mitogen-activated protein kinase kinase kinase dlk-1): involved in, IGI with rpm-1 PMID:19737525
- mak-2 (MAP kinase-activated protein kinase mak-2): involved in, IGI with rpm-1 PMID:19737525
- pmk-3 (Mitogen-activated protein kinase pmk-3;mitogen-activated protein kinase): involved in, IGI with rpm-1 PMID:19737525
- rpm-1 (E3 ubiquitin-protein ligase rpm-1): involved in, IGI with dlk-1 PMID:19737525; IGI with pmk-3 PMID:19737525; IGI with mak-2 PMID:19737525
